Organism: Mus musculus
Source: Gene Ontology annotations
Aspect: biological process
Evidence codes: IBA biological aspect of ancestor; IEA electronic annotation; IMP mutant phenotype; ISO sequence orthology; ISS sequence or structural similarity; NAS non-traceable author statement; TAS traceable author statement

Genes annotated directly (18):
- Mis12 (MIS12 kinetochore complex component): involved in, NAS PMID:21633384
- Cep57l1 (centrosomal protein 57-like 1): involved in, IBA
- Asb7 (ankyrin repeat and SOCS box-containing 7): acts upstream of or within, IMP PMID:33251222
- Bub3 (BUB3 mitotic checkpoint protein): involved in, ISO
- Nsl1 (NSL1, MIS12 kinetochore complex component): involved in, NAS PMID:21633384
- Eml4 (echinoderm microtubule associated protein like 4): involved in, ISS; ISO
- Tex14 (testis expressed gene 14 intercellular bridge forming factor): involved in, IMP PMID:22405274; IEA; IBA
- Cep57 (centrosomal protein 57): involved in, IBA
- Cenpe (centromere protein E): acts upstream of or within, TAS PMID:12147697 | involved in, IMP PMID:12925705; IEA
- Abraxas1 (BRCA1 A complex subunit): involved in, IBA
- Dsn1 (DSN1 homolog, MIS12 kinetochore complex component): involved in, NAS PMID:21633384
- Sgo1 (shugoshin 1): involved in, ISS; IEA; ISO
- Rab24 (RAB24, member RAS oncogene family): involved in, IMP PMID:31496367
- Zfp207 (zinc finger protein 207): involved in, ISS; IBA; IEA; ISO
- Wapl (WAPL cohesin release factor): acts upstream of or within, IMP (occurs in oocyte) PMID:32284991
- Abraxas2 (BRISC complex subunit): involved in, ISS; IBA; ISO
- Arhgap33os (Rho GTPase activating protein 33, opposite strand): involved in, IEA; IBA
- Pmf1 (polyamine-modulated factor 1): involved in, NAS PMID:21633384

Genes annotated directly: involved in, IEA; ISO (5):
- Knl1 (kinetochore scaffold 1)
- Ndc80 (NDC80 kinetochore complex component)
- Nuf2 (NUF2, NDC80 kinetochore complex component)
- Spc24 (SPC24, NDC80 kinetochore complex component, homolog (S. cerevisiae))
- Spc25 (SPC25, NDC80 kinetochore complex component, homolog (S. cerevisiae))

Complexes and other annotated entities (1):
- Kinetochore MIS12 complex: involved in, NAS PMID:21633384

Further genes annotated to more specific terms (16):
Ska2, Aurkb, Kif2c, Cdt1, Ska1, Champ1, Snhg15, Kat2b, Cenpc1, Mapre1, Rb1, Sirt1, Mad1l1, Ska3, Kat5, Seh1l

GO term: attachment of spindle microtubules to kinetochore
The process in which spindle microtubules become physically associated with the proteins making up the kinetochore complex.
Identifier: GO:0008608
Synonyms: attachment of spindle microtubules to chromosome; kinetochore-microtubule attachment; microtubule anchoring at kinetochore; spindle chromosome attachment; spindle kinetochore attachment
Parent terms: is a cell cycle process; part of metaphase chromosome alignment
Child terms with annotated genes: sister chromatid biorientation (3); attachment of mitotic spindle microtubules to kinetochore (19); attachment of meiotic spindle microtubules to kinetochore (1)
